Organism: Pseudomonas aeruginosa PAO1
Source: Gene Ontology annotations
Aspect: molecular function
Evidence codes: IDA direct assay

Genes annotated directly (1):
- cbpD (chitin-binding protein CbpD): enables, IDA PMID:10671445

GO term: chitin binding
Binding to chitin, a linear polysaccharide consisting of beta-(1->4)-linked N-acetyl-D-glucosamine residues.
Identifier: GO:0008061
Parent terms: is a carbohydrate derivative binding
